endocytosis: abnormal
Candida albicans SC5314, Candida Genome Database phenotype annotations

The uptake and delivery of external materials or membrane constituents by the invagination of a small region of the plasma membrane to form a new membrane-bounded vesicle.

Genes whose perturbation gives this phenotype (7):
- SLA1 (cytoskeletal protein-binding protein): null, homozygous diploid, classical genetics PMID:39464835
- SNF7 (ESCRT-III subunit protein): null, homozygous diploid, classical genetics, abnormal uptake of FM4-64 PMID:16299290
- VPH1 (H(+)-transporting V0 sector ATPase subunit a): null, homozygous diploid, classical genetics PMID:23316054
- VPS28 (ESCRT-I subunit protein): null, homozygous diploid, classical genetics, abnormal uptake of FM4-64 PMID:16299290
- VPS34 (phosphatidylinositol 3-kinase): reduction of function, homozygous diploid, classical genetics, prevacuole to vacuole transport is blocked PMID:15632428
- WAL1 (actin-binding protein): null, homozygous diploid, classical genetics PMID:15075276; null, homozygous diploid, classical genetics PMID:16215178
- YPT72 (Rab family GTPase): null, homozygous diploid, classical genetics, FM4-64 is internalized to multiple compartments PMID:19364843
